Organism: Aspergillus nidulans FGSC A4
Source: Gene Ontology annotations
Aspect: molecular function
Evidence codes: IEA electronic annotation

Genes annotated directly (1):
- ANIA_01583 (uncharacterized protein): enables, IEA

GO term: succinyl-diaminopimelate desuccinylase activity
Catalysis of the reaction: N-succinyl-LL-2,6-diaminopimelate + H2O = LL-2,6-diaminopimelate + succinate.
Identifier: GO:0009014
Parent terms: is a hydrolase activity, acting on carbon-nitrogen (but not peptide) bonds, in linear amides
